# negative regulation of monocyte chemotaxis

Organism: Rattus norvegicus
Source: Gene Ontology annotations
Aspect: biological process
Evidence codes: IDA direct assay; IEA electronic annotation; ISO sequence orthology; ISS sequence or structural similarity

Any process that decreases the frequency, rate, or extent of monocyte chemotaxis.

Genes annotated directly (6):
- Ccn3 (cellular communication network factor 3): involved in, ISS; ISO
- Dusp1 (dual specificity phosphatase 1): involved in, IEA; ISO
- Grem1 (gremlin 1, DAN family BMP antagonist): involved in, IDA PMID:15528323
- Nbl1 (NBL1, DAN family BMP antagonist): involved in, ISO
- Slamf8 (SLAM family member 8): acts upstream of or within, ISO
- Slit2 (slit guidance ligand 2): involved in, IDA PMID:15528323

Identifier: GO:0090027
Parent terms: is a negative regulation of leukocyte chemotaxis; is a negative regulation of mononuclear cell migration; is a regulation of monocyte chemotaxis
Regulates: negatively regulates monocyte chemotaxis
